# dosage compensation complex assembly (GO:0042714)

Organism: Drosophila melanogaster
Source: FlyEnrichr library GO Biological Process GeneRIF
Set type: genes linked to the term through PubMed papers that mention both

Genes (10):
msl-1, Sxl, ssx, msl-2, lncRNA:roX2, His4:CG33907, mof, mle, lncRNA:roX1, Unr
